microRNA set: CCZ1B
Species: Homo sapiens
Database: miEAA, NPInter mature

microRNAs (2):
- hsa-miR-100-5p
- hsa-miR-582-3p
